Organism: Schizosaccharomyces pombe
Source: PomBase single-locus phenotype annotations

Genes whose perturbation gives this phenotype (36):
- atg101 (protein Atg101): atg101delta (deletion, Western blot assay) PMID:32909946
- atg11: atg11(522-583) (partial_amino_acid_deletion, Not assayed or wild type, Western blot assay) PMID:32909946
- atg13: atg13delta (deletion, Western blot assay) PMID:32909946
- atg17: atg17delta (deletion, Western blot assay) PMID:32909946
- cdc15 (F-BAR domain protein Cdc15): cdc15-140 (unknown, Not assayed or wild type, Enzyme assay data) PMID:10459013
- cdc16 (two-component GAP Cdc16): cdc16-116 (amino_acid_mutation, Not assayed or wild type, Enzyme assay data) PMID:9420333; cdc16-116 (amino_acid_mutation, Not assayed or wild type, Enzyme assay data) PMID:11250892
- cdc18 (MCM loader): cdc18-C(150-577) (partial_amino_acid_deletion, Overexpression, Enzyme assay data) PMID:9739083; cdc18+ (wild_type, Knockdown, Western blot assay) PMID:17531813; cdc18-C(1-141) (partial_amino_acid_deletion, Overexpression, Enzyme assay data) PMID:9739083; 1 more
- cdc2: cdc2+ (wild_type, Overexpression, Enzyme assay data) PMID:7774573; cdc2-56 (amino_acid_mutation, Not assayed or wild type, Enzyme assay data) PMID:3516412
- cdc7: cdc7-24 (unknown, Not assayed or wild type, Enzyme assay data) PMID:17317928
- cdk9: cdk9deltaC (partial_amino_acid_deletion, Not assayed or wild type, Enzyme assay data) PMID:22508988
- cdr1: nim1(1-354) (partial_amino_acid_deletion, Not assayed or wild type, Enzyme assay data) PMID:9135149
- cds1: cds1-T324V (amino_acid_mutation, Not assayed or wild type, Enzyme assay data) PMID:19357077; cds1-T324V,S378A,S379A (amino_acid_mutation, Not assayed or wild type, Enzyme assay data) PMID:19357077
- cki1: cki1delta298 (partial_amino_acid_deletion, Not assayed or wild type, Enzyme assay data) PMID:8163505
- cki2: cki2delta351 (partial_amino_acid_deletion, Not assayed or wild type, Enzyme assay data) PMID:8163505
- cpc2 (40S ribosomal protein RACK1): cpc2+ (wild_type, Overexpression, Enzyme assay data) PMID:10805744; cpc2delta (deletion, Enzyme assay data) PMID:10805744
- crb2 (DNA repair protein): crb2(BRCT-778,S666A) (amino_acid_deletion_and_mutation, Overexpression, Enzyme assay data) PMID:14739927
- csm1 (microtubule-site clamp monopolin complex subunit Csm1/Pcs1): csm1delta (deletion, Enzyme assay data) PMID:21633354
- gad8: gad8-K263C (amino_acid_mutation, Not assayed or wild type, Western blot assay) PMID:33137119
- gsk3: gsk3-S335A (amino_acid_mutation, Not assayed or wild type, Enzyme assay data) PMID:8524294
- hsk1: hsk1-89 (amino_acid_mutation, Not assayed or wild type, Western blot assay) PMID:21099360
- mcs4 (response regulator Mcs4): mcs4-D512N (amino_acid_mutation, Not assayed or wild type, Western blot assay) PMID:32915139
- mei3 (meiosis inducing protein Mei3;protein Mei3): mei3-rxt (amino_acid_mutation, Not assayed or wild type, Enzyme assay data) PMID:12664134
- mrc1 (claspin): mrc1-6A (amino_acid_mutation, Not assayed or wild type, Western blot assay) PMID:21099360
- mre11 (Mre11 nuclease): mre11-N122S (amino_acid_mutation, Knockdown, Enzyme assay data) PMID:19211838; mre11-W215C (amino_acid_mutation, Knockdown, Enzyme assay data) PMID:19211838
- plo1: plo1-T14A (amino_acid_mutation, Not assayed or wild type, Enzyme assay data) PMID:11250892
- pom1: pom1-6A (amino_acid_mutation, Not assayed or wild type, Enzyme assay data) PMID:21703453
- rad3: rad3delta (deletion, Western blot assay) PMID:21099360
- rgp1 (protein sat1): rgp1delta (deletion, Enzyme assay data) PMID:21035342
- ric1 (Rab-specific(Ryh1/Ypt6) Ric1-Rgp1 guanyl-nucleotide exchange factor subunit Ric1/Sat4): ric1delta (deletion, Enzyme assay data) PMID:21035342
- ryh1 (Rab family GTPase Ryh1): ryh1delta (deletion, Enzyme assay data) PMID:21035342
- sfp1 (transcription factor Sfp1): sfp1delta (deletion, cell growth assay) PMID:38051102
- skb1 (protein arginine N-methyltransferase Skb1): skb1delta (deletion, Enzyme assay data) PMID:12646585
- spg1 (GTPase Spg1): spg1-B8 (amino_acid_mutation, Not assayed or wild type, Enzyme assay data) PMID:9420333
- swi3 (replication fork protection complex subunit Swi3): swi3-E39 (amino_acid_mutation, Not assayed or wild type, Enzyme assay data) PMID:20967229
- wis1: wis1-C458S (amino_acid_mutation, Not assayed or wild type, gel electrophoresis) PMID:31932483; wis1deltaN300 (partial_amino_acid_deletion, Not assayed or wild type, Western blot assay) PMID:12181336; wis1-AAA (amino_acid_mutation, Not assayed or wild type, Enzyme assay data) PMID:9718372; 1 more
- wos2 (p23 chaperone protein wos2): wos2+ (wild_type, Overexpression, Enzyme assay data) PMID:10581266

Further genes annotated to more specific terms (14):
hst4, cdc25, cut12, nda3, mto1, rae1, rqh1, bdf1, rad17, cut7, sid2, bdf2, sfr1, rad51

Phenotype: normal protein kinase activity
A molecular function phenotype in which the observed rate of a protein kinase activity is normal (i.e. indistinguishable from wild type).
Identifier: FYPO:0003075
Parent terms: is a normal catalytic activity
Child terms with annotated genes: normal protein kinase activity during mitotic interphase (3); normal protein kinase activity during mitotic S phase during cellular response to DNA damage (3); normal protein kinase activity during cellular response to hydroxyurea (4); normal protein kinase activity during mitosis (4); normal protein kinase activity during cellular response to methyl methanesulfonate (1)
